Organism: Canis lupus familiaris
Source: Gene Ontology annotations
Aspect: biological process
Evidence codes: IEA electronic annotation

Genes annotated directly (2):
- METTL16 (methyltransferase 16, RNA N6-adenosine): involved in, IEA
- METTL4 (methyltransferase 4, N6-adenosine): involved in, IEA

GO term: snRNA (adenine-N6)-methylation
The posttranscriptional N6-methylation of an adenine residue in an snRNA molecule.
Identifier: GO:0120049
Parent terms: is a snRNA modification
